Organism: Homo sapiens
Source: Enrichr library PFOCR Pathways 2023
Set type: genes read from a pathway figure of a published paper
Resource: https://pfocr.wikipathways.org/

Genes (79):
ADAM17, ADAR, BMP1, BTRC, CCND2, CCND3, CCNE1, CD44, CDC42, CDH2, COL1A1, CREBBP, CSNK1D, CSNK1G1, CSNK1G2, CSNK2A1, CTBP1, CTBP2, CXCL12, DLL3, DTX2, DTX3, DTX3L, DVL3, FBXW2,
FGF1, FGFR1, FOSL1, FRAT1, FURIN, FZD1, FZD2, FZD3, FZD6, GAS1, GLI1, GLI2, GSK3B, HDAC1, JUN, KAT2B, LDLR, LFNG, MAML1, MAML2, MAML3, MAPK9, MME, MYC, NCOR2,
NCSTN, NLK, NOTCH1, NOTCH3, NUMBL, OTX2, PGK1, PLAU, PPARD, PPP2CA, PPP2R5C, PPP2R5E, PRKACB, PRKCD, PRKCE, PRKCH, PRKCI, PRKCZ, PSEN2, PSENEN, RAB23, RAC1, RBPJ, RHOA, SMAD4,
SMO, STK36, TUBB, WNT3

Gene set: PMC6561916 F4
Study: PMC6561916
